Phenotype: resistance to chemicals: decreased (N-methylaniline)
Species: Saccharomyces cerevisiae S288C
Database: Saccharomyces Genome Database phenotype annotations
Parent terms: is a resistance to chemicals: decreased

Genes whose perturbation gives this phenotype (11):
- SLD7 (Sld7p): null, heterozygous diploid, competitive growth, increased sensitivity to the IC20 concentration of N-methylaniline relative to wt PMID:36087727
- SUB2 (ATP-dependent RNA helicase SUB2): null, heterozygous diploid, competitive growth, increased sensitivity to the IC20 concentration of N-methylaniline relative to wt PMID:36087727
- HEM15 (ferrochelatase HEM15): null, heterozygous diploid, competitive growth, increased sensitivity to the IC20 concentration of N-methylaniline relative to wt PMID:36087727
- UTP8 (Utp8p): null, heterozygous diploid, competitive growth, increased sensitivity to the IC10 concentration of N-methylaniline relative to wt PMID:36087727
- YLR076C: null, heterozygous diploid, competitive growth, increased sensitivity to the IC20 concentration of N-methylaniline relative to wt PMID:36087727
- NUP82 (linker nucleoporin NUP82): null, heterozygous diploid, competitive growth, increased sensitivity to the IC20 concentration of N-methylaniline relative to wt PMID:36087727
- NEO1 (aminophospholipid-translocating P4-type ATPase NEO1): null, heterozygous diploid, competitive growth, increased sensitivity to the IC20 concentration of N-methylaniline relative to wt PMID:36087727
- RDS3 (U2 snRNP complex subunit RDS3): null, heterozygous diploid, competitive growth, increased sensitivity to the IC20 concentration of N-methylaniline relative to wt PMID:36087727
- DBP9 (ATP-dependent DNA/RNA helicase): null, heterozygous diploid, competitive growth, increased sensitivity to the IC20 concentration of N-methylaniline relative to wt PMID:36087727
- PSF3 (DNA replication protein PSF3): null, heterozygous diploid, competitive growth, increased sensitivity to the IC20 concentration of N-methylaniline relative to wt PMID:36087727
- EXO70 (GTP-Rho binding exocyst subunit EXO70): null, heterozygous diploid, competitive growth, increased sensitivity to the IC20 concentration of N-methylaniline relative to wt PMID:36087727
